# Cellulitis and abscess of oral soft tissues

Organism: Homo sapiens
Source: Enrichr library PheWeb 2019
Set type: genes mapped to variants associated with a trait
Resource: http://pheweb.sph.umich.edu/

Genes (14):
- ATIC (5-aminoimidazole-4-carboxamide ribonucleotide formyltransferase/IMP cyclohydrolase)
- CABS1 (calcium binding protein, spermatid associated 1)
- CHN2 (chimerin 2)
- CTNND2 (catenin delta 2)
- FGF14 (fibroblast growth factor 14)
- GPATCH2L (G-patch domain containing 2 like)
- LINC01561 (long independently transcribed non-coding RNA 1561)
- MSI2 (musashi RNA binding protein 2)
- PAK5 (p21 (RAC1) activated kinase 5)
- PDE11A (phosphodiesterase 11A)
- PRAG1 (PEAK1 related, kinase-activating pseudokinase 1)
- PRKCQ (protein kinase C theta)
- RRP15 (ribosomal RNA processing 15 homolog)
- SMR3A (submaxillary gland androgen regulated protein 3A)
